Regulator: Pou2af1 (POU domain, class 2, associating factor 1)
Species: Mus musculus
Database: RegNetwork

Targets (10):
Ptprcap Lgals1 Cd19 Syk Cd3g Cd22 Cd79a Sash3 Cxcr5 Mzb1
